Organism: Xenopus laevis
Source: Gene Ontology annotations
Aspect: cellular component
Evidence codes: IEA electronic annotation

Genes annotated directly: located in, IEA (8):
ccdc47.L, ccdc47.S, maco1.L, maco1.S, pi4kb.L, plod1.L, plod1.S, suco.S

Further genes annotated to more specific terms (2):
sec61b.L, srpra.L

GO term: rough endoplasmic reticulum membrane
The lipid bilayer surrounding the rough endoplasmic reticulum.
Identifier: GO:0030867
Synonyms: RER membrane; rough ER membrane
Parent terms: is a endoplasmic reticulum membrane; is a bounding membrane of organelle; part of rough endoplasmic reticulum
Child terms with annotated genes: signal recognition particle receptor complex (1); translocon complex (1)
